Set: diffuse idiopathic skeletal hyperostosis
Species: Homo sapiens
Database: Harmonizome dataset DISEASES Text-mining Gene-Disease Association Evidence Scores
Description: A calcinosis that is the calcification or a bony hardening of ligaments in areas where they attach to your spine. (Human Disease Ontology, DOID_6652)
Set type: disease
Association: gene-disease associations from automated text-mining of biomedical literature
Measurement: association by text-mining

Genes (28):
- COL6A1 (collagen type VI alpha 1 chain)
- TMTC1 (transmembrane O-mannosyltransferase targeting cadherins 1)
- CYP26C1 (cytochrome P450 family 26 subfamily C member 1)
- IGF1 (insulin like growth factor 1)
- WRNIP1 (WRN helicase interacting protein 1)
- GDF6 (growth differentiation factor 6)
- SFTPA1 (surfactant protein A1)
- CYP26A1 (cytochrome P450 family 26 subfamily A member 1)
- DKK1 (dickkopf Wnt signaling pathway inhibitor 1)
- INS (insulin)
- AKAP13 (A-kinase anchoring protein 13)
- WNT10A (Wnt family member 10A)
- ALPL (alkaline phosphatase, biomineralization associated)
- KRT10 (keratin 10)
- SLC29A1 (solute carrier family 29 member 1 (Augustine blood group))
- MGP (matrix Gla protein)
- ALPG (alkaline phosphatase, germ cell)
- ALPP (alkaline phosphatase, placental)
- ENPP1 (ectonucleotide pyrophosphatase/phosphodiesterase 1)
- CD79B (CD79b molecule)
- NCOA1 (nuclear receptor coactivator 1)
- MRAP (melanocortin 2 receptor accessory protein)
- IGFBP3 (insulin like growth factor binding protein 3)
- COL2A1 (collagen type II alpha 1 chain)
- PHB2 (prohibitin 2)
- CD6 (CD6 molecule)
- IGFBP2 (insulin like growth factor binding protein 2)
- BGLAP (bone gamma-carboxyglutamate protein)
